Organism: Saccharomyces cerevisiae S288C
Source: Alliance of Genome Resources disease annotations
Evidence codes: IEA electronic annotation

Associated genes (20):
- ATP1 (F1F0 ATP synthase subunit alpha): marker via orthology, IEA based on Atp5f1a (Rno)
- COF1 (cofilin): marker via orthology, IEA based on Cfl1 (Rno)
- CUP9 (Cup9p): marker via orthology, IEA based on Tgif1 (Rno)
- FIS1 (Fis1p): marker via orthology, IEA based on Fis1 (Rno)
- FZO1 (mitofusin): marker via orthology, IEA based on Mfn2 (Rno)
- GCD6 (translation initiation factor eIF2B catalytic subunit epsilon): implicated via orthology, IEA based on Eif2b5 (Rno)
- HSC82 (Hsp90 family chaperone HSC82): marker via orthology, IEA based on Hsp90ab1 (Rno)
- HSF1 (stress-responsive transcription factor HSF1): implicated via orthology, IEA based on Hsf1 (Rno)
- HSP82 (Hsp90 family chaperone HSP82): marker via orthology, IEA based on Hsp90ab1 (Rno)
- MGM1 (dynamin-related GTPase MGM1): marker via orthology, IEA based on Opa1 (Rno)
- NUC1 (ribonuclease): marker via orthology, IEA based on Endog (Rno)
- RSP5 (NEDD4 family E3 ubiquitin-protein ligase): marker via orthology, IEA based on Nedd4 (Rno)
- SUI2 (translation initiation factor eIF2 subunit alpha): marker via orthology, IEA based on Eif2s1 (Rno)
- TIM23 (protein transporter TIM23): marker via orthology, IEA based on Timm23 (Rno)
- TOM20 (TOM complex receptor protein TOM20): marker via orthology, IEA based on Tomm20 (Rno)
- TOR1 (phosphatidylinositol kinase-related protein kinase TOR1): implicated via orthology, IEA based on Mtor (Rno)
- TOR2 (phosphatidylinositol kinase-related protein kinase TOR2): implicated via orthology, IEA based on Mtor (Rno)
- TRE1 (Tre1p): marker via orthology, IEA based on Tfrc (Rno)
- YMR1 (phosphatidylinositol-3-phosphatase YMR1): marker via orthology, IEA based on Mtmr4 (Rno)
- YPK3 (putative protein kinase YPK3): marker via orthology, IEA based on Rps6kb1 (Rno)

Further genes annotated to more specific terms (5):
MCH4, MSS4, MCH2, ESBP6, MCH5

Disease: muscular atrophy
Derangement in size and number of muscle fibers occurring with aging, reduction in blood supply, or following immobilization, prolonged weightlessness, malnutrition, and particularly in denervation.
Identifier: DOID:767
Synonyms: amyotrophia; muscle atrophies; Muscle Atrophy; muscle wasting; Muscular Atrophies; Neurogenic Muscular Atrophies
Parent terms: is a myopathy; is a Neuromuscular Manifestations; is a Atrophy
Child terms with annotated genes: Allan-Herndon-Dudley syndrome (4); lethal congenital contracture syndrome 3 (1)
